GO term: metalloendopeptidase activity
Species: Arabidopsis thaliana
Database: Gene Ontology annotations
Description: Catalysis of the hydrolysis of internal, alpha-peptide bonds in a polypeptide chain by a mechanism in which water acts as a nucleophile, one or two metal ions hold the water molecule in place, and charged amino acid side chains are ligands for the metal ions.
Identifier: GO:0004222
Parent terms: is a endopeptidase activity; is a metallopeptidase activity
Aspect: molecular function
Evidence codes: EXP inferred from experiment; IBA biological aspect of ancestor; IDA direct assay; IEA electronic annotation; ISS sequence or structural similarity; TAS traceable author statement

Genes annotated directly (18):
- ARASP (chloroplastic membrane metallo proteases): enables, TAS PMID:16413549; IEA
- AT1G24140 (Matrixin family protein): enables, IDA PMID:24156403; IEA; IBA
- AT1G59970 (Matrixin family protein): enables, IDA PMID:24156403; IEA; IBA
- AT2G45040 (Matrixin family protein): enables, IDA PMID:24156403; IEA; IBA
- AT3G27110 (Peptidase family M48 family protein): enables, IDA PMID:27895226; IEA; IBA
- AT4G16640 (Matrixin family protein): enables, IDA PMID:24156403; IEA; IBA
- AT4G20310 (Peptidase M50 family protein): enables, IDA PMID:20876872; IEA; IBA
- AT5G51740 (Peptidase family M48 family protein): enables, IDA PMID:28936218; IEA; IBA
- AT5G65620 (Zincin-like metalloproteases family protein): enables, EXP PMID:24043784; IEA; IBA
- ATSTE24 (Peptidase family M48 family protein): enables, IEA; IBA; ISS PMID:12039957
- COP9 (COP9 signalosome, subunit CSN8): enables, TAS PMID:14570571
- EGY1 (Peptidase M50 family protein): enables, IDA PMID:15659096; IBA
- EGY2 (ethylene-dependent gravitropism-deficient and yellow-green-like 2): enables, IBA
- EGY3 (ethylene-dependent gravitropism-deficient and yellow-green-like 3): enables, IBA
- MMP (matrix metalloproteinase): enables, IDA PMID:24156403; IEA; IBA
- MPPBETA (Insulinase (Peptidase family M16) protein): enables, IEA; ISS; IBA
- PREP1 (presequence protease 1): enables, IDA PMID:12138166; IBA
- PREP2 (presequence protease 2): enables, IBA

Genes annotated directly: enables, IEA (26):
- AT5G38747 (uncharacterized protein)
- AT3G02450 (cell division protein ftsH)
- EMB3144 (AAA-type ATPase family protein)
- FTSH11 (FTSH protease 11)
- FTSH1 (FTSH protease 1)
- emb2458 (FtsH extracellular protease family)
- ftsh4 (FTSH protease 4)
- AT1G51980 (Insulinase (Peptidase family M16) protein)
- AT5G56730 (Insulinase (Peptidase family M16) protein)
- AT5G42620 (metalloendopeptidase / zinc ion binding protein)
- ftsh7 (FTSH protease 7)
- AT1G54680 (translation initiation factor 3 subunit I)
- ftsh9 (FTSH protease 9)
- AT5G27290 (stress regulated protein)
- FtsHi1 (FtsH extracellular protease family)
- FTSH6 (FTSH protease 6)
- VAR1 (FtsH extracellular protease family)
- AT3G03420 (Ku70-binding family protein)
- AT1G05140 (Peptidase M50 family protein)
- VAR2 (FtsH extracellular protease family)
- FTSH8 (FTSH protease 8)
- MPPalpha (mitochondrial processing peptidase alpha subunit)
- AT1G56180 (ATP-dependent zinc metalloprotease)
- AT2G25870 (haloacid dehalogenase-like hydrolase family protein)
- AT2G21960 (uncharacterized protein)
- EMB2083 (AAA-type ATPase family protein)

Genes annotated directly: enables, IEA; IBA (10):
AT1G06900 AT1G67690 AT2G41790 AT3G57470 AT5G10540 AT5G51540 FACE2 ftsh10 FTSH12 ftsh3
